Organism: Homo sapiens
Source: UniBind robust binding sites (part 2 of 3)
Method: ChIP-seq peaks with a well-placed motif match, within 1000 bases of a transcription start site; from most of the collection's experiments

Genes with a site, most supported first, continued:
ZNF273, ENSG00000282381, CRCP, ENSG00000290090, POM121, AC211476.2, PHTF2, TMEM60, CYP51A1, CYP51A1-AS1, SEM1, POP7, SRRT, DNAJB9, THAP5, CAV1, LSM8, ING3, POT1, ENSG00000224897, SND1, ENSG00000240790, RBM28, RNU7-27P, CHCHD3,
RNU6-92P, CREB3L2, TRIM24, LUC7L2, AC083880.1, CASP2, ENSG00000231840, TCAF1, EZH2, ABCB8, FASTK, RHEB, NOM1, AGPAT5, ENSG00000249898, ENSG00000253695, PINX1, FDFT1, AC069185.1, ASAH1, ENSG00000245281, HR, HRURF, REEP4, TRIM35,
PTK2B, RNF122, ZNF703, PLPP5, ADAM9, TM2D2, TCEA1, YTHDF3, ENSG00000270673, ARMC1, MTFR1, SGK3, LACTB2, XKR9, ENSG00000285579, RDH10-AS1, LRRCC1, TRIQK, RAD54B, NDUFAF6, CCNE2, POLR2K, KLF10, LOC101927245, EBAG9,
EBAG9UORF, EIF3H, UTP23, DERL1, TMEM65, CHRAC1, THEM6, LNCOC1, AC108002.1, PYCR3, SHARPIN, MAF1, ZNF250, RCL1, ERMP1, RANBP6, NFIB, PSIP1, CCDC171, NDUFB6, B4GALT1, B4GALT1-AS1, NFX1, UBAP1, LOC730098,
AL162231.2, ENSG00000261215, DNAJB5, DNAJB5-DT, CLTA, TOMM5, ENSG00000256966, FRG1HP, SMC5, ENSG00000268364, ENSG00000289159, TLE1, TLE1-DT, UBQLN1, UBQLN1-AS1, AGTPBP1, CTSL, SECISBP2, MIRLET7A1HG, AL589843.1, ZNF510, TRMO, AL499604.1, ANP32B, TEX10,
RAD23B, FKBP15, SLC31A1, CDK5RAP2, PHF19, SCAI, SLC2A8, SLC25A25, NAIF1, PTGES2, PTGES2-DT, GLE1, MIGA2, DOLPP1, AL592211.2, LINC01503, MED27, TTF1, MRPS2, PIERCE1, PHPT1, ENSG00000288873, ZMYND19, PPP2R3B, AL732314.6,
PNPLA4, ENSG00000285679, PIGA, AP1S2, PDHA1, EIF1AX, UXT, UXT-AS1, CLCN5, HUWE1, APEX2, LAS1L, KIF4A, PDZD11, LOC105373244, TAF1, PIN4, TAF9B, CENPI, PRPS1, UPF3B, RBMX, ENSG00000291054, HCFC1, TMEM187,
EMD, RPL10, AC245140.2, DKC1, MEGF6, C1orf174, LINC01134, KCNAB2, NPHP4, ENO1, ENO1-AS1, CTNNBIP1, DFFA, MFN2, AL096840.2, UBR4, EMC1-AS1, HP1BP3, ECE1, USP48, ENSG00000283234, KDM1A, TEX46, HNRNPR, GRHL3,
RHCE, MACO1, PDIK1L, DHDDS, ARID1A, ENSG00000290006, TAF12, AL360012.1, RNU11, ENSG00000254553, ZBTB8B, RBBP4, TSLIG1, PSMB2, THRAP3, MRPS15, SF3A3, CFAP144, DPH2, DMAP1, RNU5E-6P, AKR1A1, KLHL27, ATPAF1, NRDC,
CPT2, MAGOH, MAGOH-DT, IFT25, LRRC42, LOC101926907, HOOK1, ATG4C, AC133865.1, ZNF326, ENSG00000228175, ZNF644, DNTTIP2, ABCD3, AC118469.2, SLC35A3, AC118553.1, ENSG00000283761, RNPC3, RNPC3-DT, PRMT6, AL356488.2, SCARNA2, AHCYL1, CSDE1,
VANGL1, WARS2, WARS2-AS1, SEC22B, ENSG00000290121, PEX11B, GNRHR2, RNVU1-6, ENSG00000233396, AC239799.2, RNVU1-22, BOLA1, SF3B4, MTMR11, PLEKHO1, MRPS21, MCL1, ENSA, LOC112268239, C1orf56, LYSMD1, ENSG00000163156, PIP5K1A, POGZ, TDRKH,
TDRKH-AS1, INTS3, UBE2Q1, PMVK, AL451085.1, THBS3-AS1, MIR92B, LMNA, MEX3A, ENSG00000288835, GPATCH4, MRPL24, PRCC, PIGM, F11R, USF1, ENSG00000289121, TADA1, CD247, MPC2, DCAF6, ATP1B1, VAMP4, PIGC, AXDND1,
LHX4, ENSG00000230124, RGL1, ARPC5, CDC73, DDX59, DDX59-AS1, ENSG00000228288, AC098934.4, ADIPOR1, TMEM183A, RBBP5, NUAK2, DYRK3, DYRK3-AS1, C1orf74, FLVCR1, FLVCR1-DT, BPNT1, IARS2, LBR, EPHX1, PYCR2, ENSG00000255835, LINC01703,
GUK1, H2AC25, H2BC26, RNF187, ENSG00000279306, GNPAT, FSAF1, SPRTN, EXOC8, LINC01132, DESI2, ENSG00000235021, ZNF692, ZNF692-DT, WDR37, IDI1, GDI2, AL596094.1, FBH1, ANKRD16, TAF3, SEPHS1, ENSG00000289585, ABI1, AL160291.1,
ZEB1, ZEB1-AS1, KIF5B, Y_RNA, RET, PARGP1, TIMM23, NRBF2, HK1, MRPS16, ENSG00000227540, CHCHD1, ENSG00000288823, ZMIZ1, GHITM, MINPP1, KIF20B, AL157400.3, NOC3L, ZDHHC16, EXOSC1, AVPI1, SLC25A28, ENSG00000260475, OLMALINC,
ENSG00000289301, ACTR1A, PDCD4, ENSG00000203497, SHOC2, BBIP1, HSPA12A, ENO4, GRK5, ATE1, ENSG00000226864, HMX2, ENSG00000232903, LINC01168, SBF2, ENSG00000254554, PSMA1, ENSG00000256206, CYP2R1, PRMT3, SVIP, AC006299.1, PAX6, ABTB2, API5,
FNBP4, NUP160, LRRC10B, MIR4488, FADS2, FADS1, TUT1, ENSG00000255508, MTA2, TTC9C, STIP1, ENSG00000289486, CATSPERZ, MRPL49, FAU, SLC25A45, NEAT1, ENSG00000290057, MAP3K11, BANF1, EIF1AD, MRPL11, KDM2A, CLCF1, ENSG00000256514,
AP003419.3, TBX10, C11orf24, LOC105369363, FADD, RELT, UCP2, AP003717.4, NDUFC2, NDUFC2-KCTD14, NARS2, TAF1D, BKGD, ENSG00000284057, MED17, PANX1, DIXDC1, MPZL2, ENSG00000280032, ATP5MG, AP001267.1, ENSG00000285827, KMT2A, IFT46, RN7SL688P,
C2CD2L, HSPA8, AP000926.2, NRGN, TNFRSF1A, LPCAT3, RPS20P28, PHC1, STYK1, CDKN1B, TM7SF3, MED21, ERGIC2, TSPAN11, KIF21A, AC006197.2, YAF2, PPHLN1, SLC38A2, SLC38A2-AS1, SLC38A4-AS1, ENSG00000257848, KANSL2, ARF3, ENSG00000272822,
KMT2D, TMBIM6, COX14, AC074032.1, LETMD1, SMAGP, NR4A1, EIF4B, ENSG00000289854, RAB5B, IKZF4, ZC3H10, MYL6, MYL6B-AS1, PTGES3, METTL1, EEF1AKMT3, ENSG00000257921, ATP23, MIRLET7IHG, AC048341.2, TBC1D30, LINC02408, MDM2, CNOT2,
PRANCR, KCNMB4, ZDHHC17, LRRIQ1, TSPAN19, DUSP6, BTG1, ENSG00000245904, MRPL42, CRADD, NEDD1, TXNRD1, NOPCHAP1, CRY1, AC078929.1, FICD, LINC01498, SART3, CORO1C, TCHP, VHRT, PHETA1, LINC02356, SDSL, AC125603.1,
KSR2, RNU4-2, LINC01089, LINC02985, ENSG00000279283, PUS1, ENSG00000255992, ZNF605, LOC124903064, PSPC1, EEF1AKMT1, MIPEP, PCOTH, SPATA13, MIR2276, PAN3, ENSG00000261485, KATNAL1, ENSG00000289302, FRY, AL138708.1, ENSG00000288767, RFXAP, FREM2, NUFIP1,
GPALPP1, MED4, WDFY2, ENSG00000250299, ENSG00000273784, PCDH9, KLF5, NDFIP2, NDFIP2-AS1, RAP2A, AL442067.3, TEX30, ERCC5, ARHGEF7, AL353704.1, TUBGCP3, PCID2, CUL4A, CDC16, CCNB1IP1, ZNF219, PRMT5, PRMT5-DT, ENSG00000280129, PSMB5,
NGDN, EMC9, DHRS1, NOP9, HEATR5A, HEATR5A-DT, TTC6, RTRAF, STYX, GNPNAT1, GNPNAT1-DT, SIX4, CDC50B, SYNE2, ESR2, AL161756.1, PLEKHG3, PALS1, ATP6V1D, EIF2S1, RAD51B, AL121820.2, ACOT4, ENSG00000288797, MIDEAS,
COQ6, FAM161B, BBOF1, ENTPD5, ACYP1, TTLL5, ERG28, IRF2BPL, AC007686.3, POMT2, GSTZ1, EFCAB11, ENSG00000259053, BDKRB2, ENSG00000258691, LINC01550, CCNK, SETD3, CCDC85C, AL160313.1, LINC00605, EIF5, ENSG00000291313, ENSG00000279140, TUBGCP5,
FAN1, KLF13, MEIS2, LINC01852, OIP5, NUSAP1, MAPDA, LCMT2, GALK2, GABPB1, ENSG00000244879, GABPB1-IT1, MYO5C, ARPP19, RSL24D1, LINC03065, POLR2M, VPS13C, ENSG00000259251, TRIP4, RNU5B-1, AAGAB, IQCH, FEM1B, ENSG00000260657,
BBS4, HIGD2B, STOML1, COMMD4, ETFA, RCN2, HYKK, TLNRD1, ENSG00000277782, ZSCAN2, ENSG00000176700, ENSG00000291159, PDE8A, KLHL25, POLG, POLG-DT, MIR9-3HG, AP3S2, MAN2A2, VPS33B, VPS33B-DT, AC068831.6, ENSG00000284946, AC106028.2, AC106028.4,
ENSG00000272888, RGMA, NR2F2-AS1, FAM234A, MRPS34, EME2, NUBP2, SPSB3, HAGH, FAHD1, RNPS1, ENSG00000260778, TEDC2-AS1, AMDHD2, ZSCAN10, ZNF263, LOC105371062, CORO7-PAM16, CORO7, DNAJA3, HMOX2, NMRAL1, EMP2, NDE1, RPS15A,
ARL6IP1, ENSG00000260342, LYRM1, DCUN1D3, USP31, RBBP6, SGF29, AC020765.2, AC145285.6, MAZ, AC009133.4, ENSG00000281348, KCTD13, ENSG00000247735, HIRIP3, INO80E, ZNF48, ZNF768, ENSG00000278922, PRR14, RNF40, CFAP119, MIR762HG, MIR4519, STX4,
ARMC5, AC026471.1, ZNF267, ZNF423, AKTIP, NUP93, NUP93-DT, MMP15, PHAF1, FBXL9P, TMEM208, PSKH1, UTP4, CHTF8, DERPC, ZFHX3-AS1, LINC01572, ENSG00000291051, MON1B, WWOX, MBTPS1, ENSG00000260018, COTL1, ZC3H18, ENSG00000289151,
CHMP1A, SPATA33, TIMM22, WDR81, MIR22HG, HASPIN, ARRB2, MINK1, ZNF594, ZNF594-DT, NUP88, RPAIN, C1QBP, WSCD1, PIMREG, PHF23, NEURL4, ENSG00000224647, CYB5D1, NAA38, MIR4521, USP43, AC118755.2, PIGL, SACK1G,
B9D1, MAPK7, ULK2, AC015726.2, USP22, DHRS7B, RPL23A, SNORD42B, ERAL1, FAM222B, PHF12, TEFM, SLFN11, LOC105371749, ZNHIT3, ACACA, TADA2A, MIR4734, AC006449.6, RDM1P5, TOP2A, ENSG00000279602, MPP2, MEIOC, DBF4B,
MAP3K14, KANSL1, KANSL1-AS1, OSBPL7, PNPO, ENSG00000234494, SPOP, CACNA1G, COIL, MRPS23, MTMR4, ENSG00000289147, ENSG00000290039, HEATR6, ENSG00000267416, LOC100996660, AC025048.7, BCAS3, TCAM1P, TEX2, DDX5, CEP95, GNA13, RGS9, CEP112,
NOL11, BPTF, WIPI1, LINC01482, VCF1, MTNAP1, JPT1, LLGL2, FOXJ1, RNF157-AS1, CANT1, SLC38A10, HGS, ARL16, SLC25A10, THOC1, ENSG00000263884, SMCHD1, CBX3P2, CHMP1B, SEH1L, RNMT, MIMS1, SS18, TAF4B,
AC090206.1, SMAD4, ENSG00000289868, RELCH, PIGN, PTGR3, ATP9B, BSG, ENSG00000267751, GPX4, TCF3, LMNB2, ZNF77, HMG20B, LOC105372253, RAB11B, MIR4999, RAB11B-AS1, ICAM4-AS1, ILF3, ILF3-DT, RAB3D, TMEM205, CCDC159, ELOF1,
ZNF491, AC008543.5, ENSG00000257355, ZNF878, ENSG00000213297, ZNF625, ZNF44, ENSG00000196826, ZNF564, TNPO2, PODNL1, AP1M1, AC020911.3, CHERP, AC008764.6, GTPBP3, MVB12A, AC010319.3, RPL18A, KXD1, ZNF14, ZNF826P, ZNF85, ZNF708, LOC105372321,
ENSG00000269107, ENSG00000283201, AC092329.4, ZNF507, CEBPG, LIN37, ARHGAP33, LINC00665, ZNF382, ZNF790, ZNF345, ENSG00000291239, ZNF875, SIPA1L3, WDR87, CATSPERG, EID2B, AC011500.3, FBL, EGLN2, RPS19, DEDD2, ZNF526, ENSG00000213904, L34079.3,
ZNF155, ENSG00000267188, ZNF229, PPP1R37, ENSG00000267348, TRAPPC6A, BLOC1S3, FOSB, CALM3, PPP5D1P, ARHGAP35, NAPA, GYS1, RUVBL2, SNRNP70, RRAS, SCAF1, AP2A1, SPACA6, ZNF613, LOC137778871, LOC122539214, ZNF765, CNOT3, MBOAT7,
TSEN34, DNAAF3, LOC124904795, ZNF524, FIZ1, ZIK1, ZNF211, ZNF418, ZNF837, MZF1, RPL23AP79, SH3YL1, ACP1, RNASEH1, RNASEH1-DT, ENSG00000286905, RPS7, LOC124907726, ID2, ID2-AS1, ASXL2, HADHA, HADHB, AGBL5, SPDYA,
AC097724.1, DPY30, ENSG00000288937, CYP1B1, CYP1B1-AS1, HNRNPLL, GEMIN6, ZFP36L2, LINC01126, CFAP36, PPP4R3B-DT, PPP4R3B, VRK2, AC068193.1, SANBR, LOC107985767, ENSG00000289855, EHBP1, MDH1, WDPCP, CEP68, LINC02245, LOC105369167, ETAA1, LINC01829,
MCEE, MPHOSPH10, ALMS1, ENSG00000285068, USP39, MITD1, MRPL30, UXS1, ZC3H6, DDX18, CLASP1, NIFK-AS1, TSN, IWS1, UGGT1, ENSG00000289982, VMA22, IMP4, UBXN4, DARS1, DARS1-AS1, LOC105373682, ACVR1C, PSMD14, PSMD14-DT,
PHOSPHO2, CFAP210, ENSG00000213160, SP3, ENSG00000289296, ATF2, MIR933, AC096649.1, ATP5MC3, FKBP7, CERKL, BZW1, BZW1-AS1, CLK1, TMEM237, AC007279.2, NBEAL1, SNHG31, ACSL3, RHBDD1, ENSG00000290086, AC009407.1, PDE6D, COPS8, COPS8-DT,
HDAC4, HDAC4-AS1, PPP1R7, PASK, HDLBP, SEPTIN2, ENSG00000233806, ZCCHC3, DDRGK1, PRNP, SEL1L2, MACROD2, HM13, EIF2S2, ERGIC3, YWHAB, AL008725.1, STK4, STK4-DT, ACOT8, ZSWIM3, UBE2V1, DPM1, MOCS3, TFAP2C,
RAE1, STX16, STX16-NPEPL1, GNAS-AS1, ENSG00000274491, ENSG00000275069, ATP5F1E, ENSG00000289837, ENSG00000225978, HAR1B, ENSG00000274915, TCEA2, MRPL39, CCT8, SCAF4, HUNK, GART, SON, DONSON, HMGN1, SLC37A1, UBE2G2, ENSG00000236519, SNAP29, PI4KA,
CRKL, PPM1F, DERL3, ENSG00000276675, ASCC2, LOC105372988, DRG1, SFI1, MYH9, MYH9-DT, FOXRED2, IFT27, DDX17, CBX7, RPS19BP1, NUP50, NUP50-DT, FBLN1, CELSR1, ENSG00000288754, SCO2, CNTN4, ENSG00000288831, EDEM1, AC026202.2,
AC026202.3, THUMPD3, AC026191.1, OGG1, ENSG00000223398, HDAC11, HDAC11-AS1, NR2C2, FGD5-AS1, RAB5A, EFHB, NEK10, AC099535.2, AZI2, ZCWPW2, ENSG00000283563, OSBPL10, ZNF860, CNOT10, CRTAP, CLASP2, XYLB, WDR48, SCN11A, EIF1B,
ENTPD3-AS1, NBEAL2, ZNF589, CCDC51, TMA7, ENSG00000164053, AC134772.1, PRKAR2A, PRKAR2A-AS1, IMPDH2, AC137630.3, RASSF1, RASSF1-AS1, MANF, ENSG00000288988, GNL3, PBRM1, SELENOK, ENSG00000289063, SLMAP, PTPRG, ATXN7, ARL13B, PROS1, CPOX,
TFG, ZBTB11, ZBTB11-AS1, CEP97, PHLDB2, AC117509.1, QTRT2, CCDC191, GOLGB1, ENSG00000288868, SEMA5B, MYLK, LINC02614, H1-10, ENSG00000206417, ANAPC13, CEP63, ENSG00000288700, NCK1, NCK1-DT, U2SURP, U2SURP-AS1, ARHGEF26, ARHGEF26-AS1, PLCH1,
SLC33A1, ENSG00000284952, MLF1, MLF1-DT, RPL22L1, NCEH1, AC108667.2, EIF4G1, POLR2H, ETV5, HES1, ENSG00000289385, DYNLT2B, TM4SF19-AS1, ENSG00000272741, PIGX, CEP19, RUBCN, ZNF876P, ATP5ME, MYL5, RNF4, NOP14, GRK4, LYAR,
ZBTB49, MRFAP1, TADA2B, CFAP184, RELL1, WDR19, ENSG00000249207, NFXL1, SCFD2, YTHDC1, SDAD1, ENSG00000289379, MRPL1, BMP2K, BMP2K-DT, C4orf36, SLC39A8, TACR3, PAPSS1, ANXA5, RAB33B, RAB33B-AS1, ENSG00000145391, AC112236.2, LSM6,
NR3C2, FHIP1A, FHIP1A-DT, AADAT, SAP30, GLRA3, IRF2, IRF2-DT, AC099343.4, TERT, ENSG00000188002, SDHAP3, PRDM9, DNAJC21, SLC1A3, NIPBL, NIPBL-DT, WDR70, ENSG00000177738, ENSG00000251131, ANXA2R, ZBTB35, ISL1, ISL1-DT, MTREX,
DHX29, SETD9, AC008937.1, MRPS27, ENSG00000249085, AP3B1, AC026726.1, MEF2C, MEF2C-AS1, POLR3G, MBLAC2, ADGRV1, AC009126.1, LNPEP, FBXL17, ENSG00000286503, PJA2, WDR36, AC008572.1, YTHDC2, KCNN2, COMMD10, ENSG00000271918, DMXL1, ENSG00000249494,
TNFAIP8, ALDH7A1, PHAX, ENSG00000251680, PPP2CA, MIR3661, ENSG00000270177, ENSG00000272772, PCBD2, ENSG00000279799, HSPA9, IK, NDUFA2, MIR3655, GRPEL2, ENSG00000285736, PCYOX1L, ENSG00000253618, THG1L, LSM11, MAT2B, RARS1, BOD1, THOC3, MGAT1,
ENSG00000280161, LINC01962, ENSG00000250222, SERPINB6, RIPK1, RIOK1, CAGE1, BLOC1S5, BLOC1S5-TXNDC5, MAK, NUP153, ENSG00000272269, CDKAL1, DCDC2, H4C1, H4C4, AL021918.3, H2BC15, H2AC15, HCG27, AL662844.4, NFKBIL1, ATP6V1G2, PRRC2A, ENSG00000289375,
APOM, BAG6, LSM2, SNORD48, SNHG32, FKBPL, LINC03219, ENSG00000289559, BRD2, AL645941.3, CUTA, ZBTB9, ENSG00000274259, PPARD, ENSG00000288747, PPIL1, CCDC167, BYSL, MED20, ENSG00000288721, FBXO9, LOC128031835, LRRC1-DT, ENSG00000276576, LINC00472,
KHDC1, KHDC1-AS1, ENSG00000243501, EEF1A1, CDC50A, TMEM30A-DT, TENT5A, SYNCRIP, ENSG00000271793, MDN1, PNISR, ENSG00000228506, MTRES1, BEND3, SEC63, ENSG00000272476, AMD1, REV3L, TRAF3IP2-AS1, DSE, TSPYL4, GOPC, HSF2, AHI1, AHI1-DT,
TNFAIP3, ADGRG6, EPM2A, AL023806.1, STXBP5-AS1, PCMT1, ULBP1, ZBTB2, SCAF8, ZDHHC14, AL117344.2, RNASET2, ENSG00000249141, WDR27, C6orf120, ENSG00000285733, ERMARD, DYNLT2, TBP, SUN1, GET4, CHLSN, EIF3B, AC072054.1, AIMP2,
PMS2, AC004895.1, USP42, TOMM7, ENSG00000286703, ENSG00000289109, CCDC126, KBTBD2, GLI3, COA1, UBE2D4, PPIA, SNHG15, SEPTIN7P2, ENSG00000291208, ABHD11, TFPI2, ENSG00000234695, CASD1, TRIM4, ZNF3, LAMTOR4, ENSG00000288976, LRCH4, FBXO24,
TRIM56, PRKRIP1, ENSG00000290830, HBP1, IFRD1, LOC128031837, ENSG00000288640, ATP6V1F, FLNC-AS1, AHCYL2, TMEM209, MKLN1, MKLN1-AS, CREB3L2-AS1, ZC3HAV1, IFT56, FMC1, FMC1-LUC7L2, SLC4A2, PRKAG2, ENSG00000239911, LINC01003, ENSG00000214106, HTR5A, ESYT2,
MCPH1, MCPH1-DT, GS1-24F4.2, XKR5, KCTD9, CDCA2, SCARA3, INTS9, HMBOX1, SPIDR, ATP6V1H, XKR4-AS1, PDE7A, TRAM1, LACTB2-AS1, ELOC, PEX2, ENSG00000288756, ZC2HC1A, ENSG00000286675, WWP1, WWP1-AS1, RMDN1, CALB1, RBM12B,
RBM12B-DT, RBM12B-AS1, PDP1, DPY19L4, TP53INP1, MTERF3, PTDSS1, OSR2, AC016877.3, SPAG1, NACA4P, ENSG00000289653, AZIN1, ENSG00000253320, ATP6V1C1, AP003550.1, FZD6, LOC105369147, LRP12, EIF3E, SQLE, SQLE-DT, TRIB1, LRATD2, ENSG00000253438,
CASC11, ZC3H3, RN7SKP175, AC067930.8, MROH1, ARHGAP39, PUM3, ENSG00000289552, CD274, AL161449.2, TRBV29OR9-2, STOML2, CCDC107, RMRP, TMEM8B, HINT2, AL512604.3, EBLN3P, ZCCHC7, LOC105376034, ZBTB5, EXOSC3, ENSG00000278077, ENSG00000288225, GCNT1,
QNG1, CKS2, BICD2, FAM120AOS, TSTD2, NCBP1, TBC1D2, RNF20, PGAP4, ZNF483, WDR31, RGS3, PSMD5, C5, CNTRL, PDCL, LHX2, ARPC5L, ENSG00000289285, PBX3, AK1, DPM2, ENSG00000234771, DYNC2I2, PKN3,
NTMT1, EXOSC2, GTF3C5, LOC105376306, OLFM1, UBAC1, RABL6, LRRC26, MIR3621, TXLNG, ACOT9, DDX3X, ZNF182, SPACA5, WDR45, GPKOW, USP27X-DT, USP27X, FAM156A, TSPYL2, VCF2, STARD8, RPS4X, XIST, ENSG00000278039,
RLIM, UPRT, ABCB7, ATRX, COX7B, CHM, BTK, RPL36A, RPL36A-HNRNPH2, GLA, HNRNPH2, TMSB15A, MORF4L2, ENSG00000231154, TBC1D8B, DNAAF6, NUP62CL, ENOX2, PHF6, LINC00629, MMGT1, SLC9A6, EOLA1, ENSG00000241489, EOLA1-DT,
SAMD11, ISG15, HES4, RNF223, ACAP3, PUSL1, AURKAIP1, ATAD3B, NADK, GNB1, GNB1-DT, TMEM52, MORN1, RER1, PEX10, PRXL2B, ENSG00000289610, TPRG1L, AL513320.1, GFOD3P, ICMT, ICMT-DT, GPR153, ACOT7, AL031848.2,
PLEKHG5, KLHL21, PHF13, DNAJC11, CAMTA1, ENSG00000237436, PER3, ERRFI1, ENSG00000238290, SLC25A33, TMEM201, UBE4B, SRM, EXOSC10, ENSG00000230337, MAD2L2, KIAA2013, DDI2, ENSG00000291077, NBPF1, ENSG00000186301, CROCCP2, ENSG00000268869, SDHB, RCC2,
ENSG00000290096, IFFO2, SLC66A1, AKR7A2, CAPZB, ENSG00000158747, DDOST, ID3, RPL11, PITHD1, ELOA-AS1, SRRM1, MAN1C1, PAFAH2, WDTC1, ENSG00000224311, GPR3, IFI6, EYA3, ATP5IF1, ENSG00000290123, TRNAU1AP, YTHDF2, ENSG00000289291, TMEM200B,
MATN1-AS1, COL16A1, PTP4A2, LOC128031832, TMEM39B, AL445248.1, TXLNA, IQCC, ENSG00000224066, HDAC1, RNF19B, ENSG00000278966, PHC2, ENSG00000233246, SMIM12, SFPQ, ADPRS, TRAPPC3, MAP7D1, YRDC, C1orf122, MYCBP, PABPC4, ZFP69, EXO5,
ENSG00000238287, NFYC, ENSG00000272145, CTPS1, FOXJ3, PPIH, SLC2A1, SLC2A1-DT, EBNA1BP2, CFAP57, AL139289.3, RNU5D-1, PLK3, LINC01144, TMEM69, MAST2, PIK3R3, CMPK1, FOXD2, SPATA6, RNF11, TUT4, NDC1, DHCR24, ENSG00000233203,
AC096536.2, LINC02777, ALG6, MIER1, AL353771.1, ANKRD13C, ANKRD13C-DT, ACADM, ENSG00000230863, FUBP1, ENSG00000233008, SPATA1, GNG5, SSX2IP, SH3GLB1, CLCA4-AS1, LINC01140, PKN2, PKN2-AS1, KYAT3, RBMXL1, LRRC8B, AL596214.1, TGFBR3, RPL5,
BCAR3, MIR760, AL049796.1, GCLM, ARHGAP29-AS1, DPYD, VAV3, SORT1, INKA2, INKA2-AS1, LINC01356, ENSG00000224167, SLC16A1, ENSG00000226419, PHTF1, RNVU1-2A, RNVU1-14, AC245014.3, NBPF20, GPHRA, NBPF25P, POLR3C, RNF115, LIX1L, LOC124904613,
NBPF11, PDE4DIP, OTUD7B, APH1A, C1orf54, GOLPH3L, ARNT, AL592424.1, SEMA6C, ENSG00000289288, TUFT1, AL365436.2, THEM4, ILF2, GATAD2B, LOC101928059, RAB13, ENSG00000285641, UBAP2L, LTAP1, ATP8B2, IL6R, ENSG00000289103, SLC50A1, RUSC1,
RUSC1-AS1, ENSG00000203761, GLMP, NTRK1, ARHGEF11, DUSP23, SNHG28, LOC124904434, ADAMTS4, NDUFS2, POGK, METTL13, ZBTB37, GAS5, RABGAP1L, RABGAP1L-DT, MRPS14, FAM20B, TOR1AIP1, AL353708.3, KIAA1614-AS1, DHX9, ENSG00000287808, SMG7-AS1, TSEN15,
C1orf21, C1orf21-DT, EDEM3, RNF2, GLRX2, ZBTB41, ENSG00000290127, C1orf53, PHLDA3, CSRP1, CSRP1-AS1, TIMM17A, PPP1R12B, RABIF, ENSG00000288925, PPP1R15B, ENSG00000288934, TMCC2, SLC41A1, ENSG00000286619, HSD11B1, HHAT, KCNH1, ENSG00000234233, SLC30A1,
NENF, LOC105372906, AC092803.1, AC092803.4, ATF3, PTPN14, KCTD3, LYPLAL1, LYPLAL1-DT, EPRS1, RAB3GAP2, MIA3, BROX, AIDA, TP53BP2, ENSG00000288999, SEPTIN7P13, ENSG00000291068, TMEM63A, H3-3A, ENSG00000272562, COQ8A, ARF1, IBA57, IBA57-DT,
H2BC27P, CCSAP, URB2, TAF5L, GALNT2, TTC13, ARV1, TSNAX, TSNAX-DT, TSNAX-DISC1, ENSG00000287856, DISC1, MAP10, TARBP1, ENSG00000289057, IRF2BP2, NID1, OPN3, CHML, AL133390.1, AKT3, CATSPERE, COX20, BX323046.2, HNRNPU,
BX323046.1, DRC8, ENSG00000272195, SCCPDH, DIP2C, GTPBP4, AL359878.1, PFKP, KLF6, ENSG00000288755, ASB13, TASOR2, PFKFB3, PFKFB3-AS1, AL390294.1, USP6NL, USP6NL-AS1, UPF2, SEC61A2, PHYH, FAM107B, NMT2, SKIDA1, AL358780.1, RNA5SP304,
OTUD1, AL512603.2, ENKUR, THNSL1, ANKRD26, MPP7, ENSG00000282996, WAC, ENSG00000254635, BAMBI, MAP3K8, ENSG00000289874, ZNF438, LOC124906892, ENSG00000286694, ARHGAP12, EPC1, EPC1-AS1, ENSG00000233825, ITGB1, ITGB1-DT, NRP1, CCNY, ENSG00000271335, MIR4683,
ENSG00000287528, FZD8, HSD17B7P2, ENSG00000290535, SEPTIN7P9, BMS1, CSGALNACT2, CSGALNACT2-DT, ENSG00000230555, MARCHF8, NCOA4, ENSG00000227121, TFAM, BICC1, REEP3, ENSG00000228065, DDX21, VPS26A, TSPAN15, AIFM2, SAR1A, MCU, USP54, AC073389.1, NDST2,
ENSG00000272916, VDAC2, ZMIZ1-AS1, ZCCHC24, TMEM254, ENSG00000230091, TSPAN14, CCSER2, AL844892.2, WAPL, WAPL-DT, ENSG00000271880, ENSG00000272734, AL136982.7, PTEN, KLLN, MLDHR, STAMBPL1, PANK1-AS1, PCGF5, TNKS2, TNKS2-DT, FGFBP3, FGFBP3-AS1, CPEB3,
MARCHF5, SORBS1, CC2D2B, CCNJ, LCOR, FRAT2, ENSG00000225850, RRP12, PGAM1, MMS19, UBTD1, ZFYVE27, COX15, CUTC, ENSG00000285932, ERLIN1, SEC31B, LDB1, ELOVL3, GBF1, NFKB2, C10orf95, C10orf95-AS1, SLC68A1, ARL3,
SFXN2, PCGF6, GSTO1, GSTO2, MIR4482, XPNPEP1, MXI1, DUSP5, ZDHHC6, VTI1A, CASP7, SHTN1, AC023283.1, RAB11FIP2, CASC2, CACUL1, NANOS1, LINC03036, SFXN4, INPP5F, FGFR2, PLEKHA1, HTRA1, ENSG00000285955, PSTK,
IKZF5, ACADSB, FAM53B, AL731577.2, ENSG00000289280, PTPRE, EBF3, PPP2R2D, BNIP3, LRRC27, STK32C, INPP5A, TUBGCP2, ZNF511, ZNF511-PRAP1, MTG1, BET1L, RIC8A, MIR6743, SIRT3, PSMD13, RNH1, LOC124906938, HRAS, MIR210,
MIR210HG, IRF7, DEAF1, TMEM80, TALDO1, PNPLA2, POLR2L, TSPAN4, AP2A2, TOLLIP, TOLLIP-DT, BRSK2, CDKN1C, OSBPL5, FHIP1B, CNGA4, ZNF214, NLRP14, DENND2B, AKIP1, IPO7, GALNT18, MICAL2, TEAD1, BMAL1,
ENSG00000290083, C11orf58, PIK3C2A, HPS5, GTF2H1, LDHA, ZDHHC13, NAV2, ENSG00000270607, ARL14EP, ARL14EP-DT, QSER1, DEPDC7, LMO2, LDLRAD3, C11orf96, ALX4, CD82, TP53I11, PRDM11, SLC35C1, ATG13, HARBI1, ARFGAP2, NR1H3,
CELF1, PTPMT1, KBTBD4, NDUFS3, MTCH2, ENSG00000288788, VPS37C, TKFC, DDB1, MIR1908, B3GAT3, INTS5, LBHD1, UQCC3, BSCL2, TAF6L, AP001160.2, NXF1, PLAAT3, SPINDOC, FKBP2, LOC114841035, BAD, GPR137, PRDX5,
TRMT112, RPS6KA4, SF1, ENSG00000269038, ARL2, ARL2-SNX15, VPS51, SYVN1, FRMD8, ENSG00000278144, LTBP3, ZNRD2, ENSG00000260233, ENSG00000290026, PCNX3, SIPA1, MUS81, EFEMP2, FIBP, DRAP1, C11orf68, PACS1, AP006287.2, AP001107.5, ZDHHC24,
ACTN3, TOP6BL, SPTBN2, LRFN4, ANKRD13D, AIP, NDUFV1, NDUFV1-DT, UNC93B1, NDUFS8, GLTC1, TCIRG1, ENSG00000289908, PPP6R3, IGHMBP2, MRPL21, LTO1, KRTAP5-14P, ARHGEF17, RAB6A, AP002770.1, PGM2L1, AP001372.1, AP001085.1, MIR548AL,
ENSG00000255136, GDPD5, THAP12, GVQW3, LRRC32, TSKU, TSKU-AS1, ACER3, PAK1, AQP11, RSF1, AAMDC, PRSS23, TMEM135, CTSC, LOC101929174, SMCO4, AMOTL1, MTMR2, CCDC82, JRKL, YAP1, YAP1-DT, BIRC2, ENSG00000288833,
DYNC2H1, CWF19L2, C11orf65, POGLUT3, ARHGAP20, CFAP68, FDXACB1, ENSG00000258529, PTS, NCAM1-AS2, BACE1, AP001267.2, HYOU1, HINFP, CBL, ARHGEF12, ZNF202, ENSG00000290080, TMEM218, ENSG00000289631, EI24, DDX25, PUS3, TIRAP, ST3GAL4,
GSEC, ETS1, MIR6090, ACAD8, THYN1, GLB1L2, WNK1, FKBP4, ENSG00000256030, ITFG2-AS1, ITFG2, ENSG00000258325, TULP3, TEAD4, TIGAR, TAPBPL, CD27-AS1, GAPDH, ENSG00000255966, ZNF384, ENSG00000289303, MLF2, C12orf57, RNU7-1, U47924.2,
FOXJ2, RIMKLB, SMIM10L1, AC134349.1, MANSC1, HEBP1, HTR7P1, AC023790.2, PLEKHA5, AEBP2, ETNK1, ETNK1-DT, KRAS, AC087239.1, ENSG00000289928, RASSF8, RASSF8-AS1, AC022509.3, STK38L, KLHL42, MANSC4, AC009511.2, FAR2, TMTC1, CAPRIN2,
LINC00941, AC010198.1, BICD1, BICD1-AS1, FGD4, DNM1L, LINC02963, CPNE8, SLC2A13, ARID2, SCAF11, ENSG00000289046, AMIGO2, FKBP11, TUBA1A, NCKAP5L, BCDIN3D-AS1, CERS5, KRT80, TNS2, TNS2-AS1, TARBP2, AC023509.3, ATF7, ATF7-NPFF,
HOXC13, HOXC13-AS, PDE1B, CD63, CD63-AS1, CS, ENSG00000257303, NAB2, MIR1228, DCTN2, OS9, CDK4, SLC16A7, MON2, RXYLT1, SRGAP1, TBK1, AC135279.4, GNS, ENSG00000288591, HMGA2, RAP1B, ENSG00000289173, CPM, CPSF6,
CCT2, MIR3913-1, MIR3913-2, PHLDA1, ENSG00000257839, OSBPL8, ENSG00000257526, CSRP2, AC124784.1, PAWR, UBE2N, VEZT, FGD6, CFAP54, ANKS1B, AC078916.1, GAS2L3, UTP20, WASHC3, NT5DC3, ENSG00000257327, EID3, APPL2, AC078874.1, AC079174.1,
TMEM263, TMEM263-DT, SSH1, ALKBH2, AC007637.1, ATP2A2, ENSG00000289311, SH2B3, NAA25, PLBD2, TBX3, VSIG10, PEBP1, CIT, RAB35, RAB35-AS1, DYNLL1, SRSF9, POP5, ACADS, P2RX4, BCL7A, MLXIP, DIABLO, ZCCHC8,
AC127002.2, OGFOD2, ABCB9, ENSG00000256028, TMED2, ENSG00000247373, ATP6V0A2, DHX37, AACS, RAN, SFSWAP, ULK1, NOC4L, DDX51, AC138466.1, LINC02361, PGAM5, ANKLE2, GOLGA3, CHFR, ENSG00000236617, ZNF891, ZNF10, ENSG00000256825, ZMYM5,
AL355001.2, ZMYM2, ZDHHC20, SACS, PARP4, USP12, ENSG00000230641, RASL11A, GTF3A, LNX2, ENSG00000186184, HSPH1, PDS5B, CCDC169, CCDC169-SOHLH2, SLC25A15, WBP4, TPT1, ENSG00000170919, AL138963.4, SLC25A30, ENSG00000251015, LRCH1, ESD, SUCLA2-AS1,
TRIM13, MIR3613, ATP7B, ALG11, VPS36, DIS3, PIBF1, FBXL3, MYCBP2-AS1, MIR17HG, ABCC4, DZIP1, DNAJC3, DNAJC3-DT, STK24, ENSG00000224418, ENSG00000260992, UBAC2, UBAC2-AS1, TM9SF2, ENSG00000203441, CLYBL, TMTC4, ENSG00000289594, FGF14-IT1,
FGF14-AS2, TPP2, EFNB2, IRS2, COL4A2, COL4A1, ANKRD10, ATP11A, ENSG00000274922, LAMP1, DCUN1D2, SLC9D1, TMEM255B, GAS6, GAS6-DT, NDRG2, ARHGEF40, RBM23, ENSG00000237054, C14orf93, BCL2L2, SLC22A17, DHRS4L2, PSME1, REC8

Transcription factor: E2F4 (E2F transcription factor 4)
